Organism: Homo sapiens
Source: Enrichr library PhenGenI Association 2021
Set type: genes mapped to variants associated with a trait
Resource: https://www.ncbi.nlm.nih.gov/gap/phegeni

Genes (18):
ARL4C, ASH1L, CHD6, DNAH11, HSPA8P10, LRFN2, MEF2C-AS1, MIR3660, MTX1, MUC1, OPCML, PLCE1, PRKAA1, PSCA, PTGER4, THBS3, UNC5CL, ZBTB20

Gene list: Stomach Neoplasms
